Organism: Drosophila melanogaster
Source: Alliance of Genome Resources curated wild-type expression

Genes expressed here (99):
- Ank2 (Ankyrin 2): (embryonic stage 15, immunohistochemistry) PMID:12056839
- anon-47Aa (anon-47Aa): (embryonic stage 15, in situ reporter) PMID:28305845; (embryonic stage 16, in situ reporter) PMID:28305845; 3 more
- aPKC (atypical protein kinase C): (embryonic stage, immunohistochemistry) PMID:15543144
- Arl6 (ADP ribosylation factor-like 6): (adult stage, in situ reporter) PMID:15137945; (larval stage, in situ reporter) PMID:15137945
- baz (bazooka): (embryonic stage, immunohistochemistry) PMID:15543144
- BBS1 (Bardet-Biedl syndrome 1): (adult stage, in situ reporter) PMID:15137945; (larval stage, in situ reporter) PMID:15137945
- BBS4 (Bardet-Biedl syndrome 4): (adult stage, in situ reporter) PMID:15137945; (larval stage, in situ reporter) PMID:15137945
- BBS5 (Bardet-Biedl syndrome 5): (larval stage, in situ reporter) PMID:15137945
- BBS8 (Bardet-Biedl syndrome 8): (larval stage, in situ reporter) PMID:15137945
- betaTub56D (beta-Tubulin at 56D): (embryonic stage 16, RNA in situ) PMID:15296720
- Ccdc114 (Coiled-coil domain containing protein 114): (embryonic stage 15, RNA in situ) PMID:30774648; (embryonic stage, transcript expression) PMID:30774648; 2 more
- CCDC151 (Coiled-coil domain containing protein 151): (embryonic stage 17, in situ reporter) PMID:24067530; (embryonic stage, transcript expression) PMID:30774648
- Ccdc39 (Coiled-coil domain containing protein 39): (embryonic stage, transcript expression) PMID:30774648
- CG10750 (uncharacterized protein): (embryonic stage, transcript expression) PMID:30774648
- CG10958 (uncharacterized protein): (embryonic stage, transcript expression) PMID:30774648
- CG11041 (uncharacterized protein): (embryonic stage, transcript expression) PMID:30774648
- CG13168 (uncharacterized protein): (embryonic stage, transcript expression) PMID:30774648
- CG13202 (uncharacterized protein): (embryonic stage, transcript expression) PMID:30774648
- CG13502 (uncharacterized protein): (embryonic stage, transcript expression) PMID:30774648
- CG13930 (uncharacterized protein): (embryonic stage 16, RNA in situ) PMID:30774648; (embryonic stage 15, RNA in situ) PMID:30774648; 2 more
- CG13972 (uncharacterized protein): (embryonic stage, transcript expression) PMID:30774648
- CG14185 (uncharacterized protein): (embryonic stage, transcript expression) PMID:30774648
- CG14325 (uncharacterized protein): (embryonic stage, transcript expression) PMID:30774648
- CG16789 (uncharacterized protein): (embryonic stage 16, RNA in situ) PMID:30774648; (embryonic stage 15, RNA in situ) PMID:30774648; 2 more
- CG17230 (uncharacterized protein): (embryonic stage, transcript expression) PMID:30774648
- CG17450 (uncharacterized protein): (embryonic stage, transcript expression) PMID:30774648
- CG17564 (uncharacterized protein): (embryonic stage, transcript expression) PMID:30774648
- CG17687 (uncharacterized protein): (embryonic stage, transcript expression) PMID:30774648
- CG18675 (uncharacterized protein): (embryonic stage 15, RNA in situ) PMID:30774648; (embryonic stage, transcript expression) PMID:30774648; 2 more
- CG30259 (uncharacterized protein): (embryonic stage, transcript expression) PMID:30774648
- CG3085 (uncharacterized protein): (embryonic stage 14, RNA in situ) PMID:30774648; (embryonic stage, transcript expression) PMID:30774648; 2 more
- CG31036 (uncharacterized protein): (embryonic stage, in situ reporter) PMID:17875208
- CG3339 (uncharacterized protein): (embryonic stage, transcript expression) PMID:30774648
- CG5359 (uncharacterized protein): (larval stage, in situ reporter) PMID:15137945
- CG9313 (uncharacterized protein): (embryonic stage, transcript expression) PMID:30774648
- cnn (centrosomin): (late embryonic stage, immunohistochemistry) PMID:26483560
- cpo (couch potato): (third instar larval stage, in situ reporter); (embryonic stage, RNA in situ) PMID:1427076
- Dhc1 (Dynein heavy chain 1): (embryonic stage, transcript expression) PMID:30774648; (embryonic stage 16, RNA in situ) PMID:30774648; 2 more
- Dhc16F (Dynein heavy chain at 16F): (embryonic stage 16, RNA in situ) PMID:30774648; (embryonic stage 14, RNA in situ) PMID:30774648; 1 more
- Dhc36C (Dynein heavy chain at 36C): (embryonic stage 15, RNA in situ) PMID:30774648; (embryonic stage 16, RNA in situ) PMID:30774648; 1 more
- Dhc62B (Dynein heavy chain at 62B): (embryonic stage 15, RNA in situ) PMID:30774648; (embryonic stage 16, RNA in situ) PMID:30774648; 1 more
- Dhc93AB (Dynein heavy chain at 93AB): (embryonic stage, transcript expression) PMID:30774648; (embryonic stage, RNA in situ) PMID:30774648
- dila (dilatory): (embryonic stage 15, RNA in situ) PMID:21750193; (embryonic stage 17, RNA in situ) PMID:21750193; 1 more
- Dnaaf3 (Dynein axonemal assembly factor 3): (embryonic stage, transcript expression) PMID:30774648; (embryonic stage 16, RNA in situ) PMID:30774648; 2 more
- Dnaaf4 (Dynein axonemal assembly factor 4): (embryonic stage, in situ reporter) PMID:35873488; (embryonic stage, transcript expression) PMID:30774648; 4 more
- Dnaaf5 (Dynein axonemal assembly factor 5): (embryonic stage 16, RNA in situ) PMID:30774648; (embryonic stage, transcript expression) PMID:30774648; 2 more
- Dnaaf6 (Dynein axonemal assembly factor 6): (embryonic stage 14, RNA in situ) PMID:30774648; (embryonic stage 16, RNA in situ) PMID:30774648; 4 more
- Dnah3 (dynein, axonemal, heavy chain 3): (embryonic stage, transcript expression) PMID:30774648
- Dnai2 (dynein, axonemal, intermediate chain 2): (embryonic stage 16, RNA in situ) PMID:30774648; (embryonic stage 14, RNA in situ) PMID:30774648; 2 more
- Dnali1 (Dynein axonemal light intermediate chain 1): (embryonic stage 16, RNA in situ) PMID:30774648; (embryonic stage 15, RNA in situ) PMID:30774648; 2 more
- dtr (defective transmitter release): (embryonic stage, transcript expression) PMID:30774648
- elav (embryonic lethal abnormal vision): (first instar larval stage, in situ reporter) PMID:15296748; (embryonic stage 13, in situ reporter) PMID:15296748; 11 more
- fd3F (forkhead domain 3F): (embryonic stage 12, RNA in situ) PMID:21283833; (embryonic stage 14, RNA in situ) PMID:21283833; 1 more
- futsch (futsch): (embryonic stage 15, immunohistochemistry) PMID:11526071
- Gas8 (Growth arrest specific protein 8): (embryonic stage, transcript expression) PMID:30774648; (embryonic stage 16, RNA in situ) PMID:30774648; 2 more
- hmw (hemingway): (embryonic stage, in situ reporter) PMID:24554765
- homer (homer): (embryonic stage 12, immunohistochemistry) PMID:11784787; (embryonic stage 14, RNA in situ) PMID:11784787; 12 more
- Hsp23 (Heat shock protein 23): (embryonic stage 13, immunohistochemistry) PMID:14617383; (embryonic stage 13, RNA in situ) PMID:14617383; 1 more
- iav (inactive): (larval stage, in situ reporter) PMID:20685989; (third instar larval stage, in situ reporter) PMID:24204935
- IFT46 (Intraflagellar transport 46): (larval stage, in situ reporter) PMID:15137945; (adult stage, in situ reporter) PMID:15137945
- IFT54 (Intraflagellar transport 54): (larval stage, in situ reporter) PMID:15137945; (adult stage, in situ reporter) PMID:15137945
- ktub (king tubby): (pupal stage, immunohistochemistry) PMID:24068974
- l(2)41Ab (lethal (2) 41Ab): (embryonic stage, transcript expression) PMID:30774648
- l(3)E7-3-58 (lethal (3) E7-3-58): (embryonic stage 17, in situ reporter) PMID:28305845; (embryonic stage 11, in situ reporter) PMID:28305845; 6 more
- lobo (lost boys): (embryonic stage, transcript expression) PMID:30774648
- nan (nanchung): (larval stage, in situ reporter) PMID:20685989; (embryonic stage 16, in situ reporter) PMID:12819662
- nocte (no circadian temperature entrainment): (adult stage, in situ reporter) PMID:26580016
- nompC (no mechanoreceptor potential C): (third instar larval stage, in situ reporter) PMID:24204935
- Nop17l (Nop17 like): (embryonic stage 14, RNA in situ) PMID:30774648; (embryonic stage, transcript expression) PMID:30774648; 2 more
- Nrg (Neuroglian): (embryonic stage 16, immunohistochemistry) PMID:16554482
- ODA-Dnal1 (Outer dynein arm dynein axonemal light chain 1): (embryonic stage 15, RNA in situ) PMID:30774648; (embryonic stage 14, RNA in situ) PMID:30774648; 2 more
- Oseg1 (Outer segment 1): (adult stage, in situ reporter) PMID:15137945; (larval stage, in situ reporter) PMID:15137945
- Oseg2 (Outer segment 2): (adult stage, in situ reporter) PMID:15137945; (larval stage, in situ reporter) PMID:15137945
- Oseg4 (Outer segment 4): (adult stage, in situ reporter) PMID:15137945; (larval stage, in situ reporter) PMID:15137945
- Oseg5 (Outer segment 5): (larval stage, in situ reporter) PMID:15137945; (adult stage, in situ reporter) PMID:15137945
- Oseg6 (Outer segment 6): (larval stage, in situ reporter) PMID:15137945; (adult stage, in situ reporter) PMID:15137945
- pain (painless): (larval stage, in situ reporter) PMID:20685989; (third instar larval stage, in situ reporter) PMID:23107101
- par-6 (par-6): (embryonic stage, immunohistochemistry) PMID:15543144
- pk (prickle): (embryonic stage 16, immunohistochemistry) PMID:21827745
- Plp (Pericentrin-like protein): (late embryonic stage, immunohistochemistry) PMID:26483560
- rempA (reduced mechanoreceptor potential A): (larval stage, in situ reporter) PMID:15137945; (adult stage, in situ reporter) PMID:15137945
- Rfx (Rfx): (embryonic stage 15, immunohistochemistry) PMID:11335126; (embryonic stage 16, RNA in situ) PMID:21283833; 2 more
- robls54B (roadblock similar 54B): (embryonic stage, transcript expression) PMID:30774648
- robo1 (roundabout 1): (embryonic stage 15, immunohistochemistry) PMID:15296748
- robo2 (roundabout 2): (embryonic stage 15, immunohistochemistry) PMID:15296748
- Root (Rootletin): (embryonic stage 13, RNA in situ) PMID:26140210; (embryonic stage 12, RNA in situ) PMID:26140210; 4 more
- Rsph3 (Radial spoke head protein 3): (embryonic stage, transcript expression) PMID:30774648
- scrt (scratch): (embryonic stage 13, in situ reporter) PMID:28305845; (embryonic stage 15, in situ reporter) PMID:2558049; 6 more
- Spag1 (Spag1 axonemal dynein assembly factor): (embryonic stage 16, RNA in situ) PMID:30774648; (embryonic stage 14, RNA in situ) PMID:30774648; 2 more
- Spt20 (Spt20): (embryonic stage 14, RNA in situ) PMID:30774648; (embryonic stage 15, RNA in situ) PMID:30774648; 2 more
- TbCMF46 (TbCMF46): (embryonic stage, transcript expression) PMID:30774648; (embryonic stage, in situ reporter) PMID:17875208
- Tektin-A (Tektin A): (embryonic stage 14, RNA in situ) PMID:30774648; (embryonic stage 15, RNA in situ) PMID:30774648; 2 more
- Tektin-C (Tektin C): (embryonic stage 15, RNA in situ) PMID:30774648; (embryonic stage 16, RNA in situ) PMID:30774648; 2 more
- tilB (touch insensitive larva B): (embryonic stage, transcript expression) PMID:30774648
- Tmc (Transmembrane channel-like): (adult stage, in situ reporter) PMID:27298354
- Ttc30 (Tetratricopeptide repeat domain 30): (larval stage, in situ reporter) PMID:15137945; (adult stage, in situ reporter) PMID:15137945
- Wdr92 (WD repeat domain 92): (embryonic stage, transcript expression) PMID:30774648; (embryonic stage 15, RNA in situ) PMID:30774648; 2 more
- wech (wech): (embryonic stage 16, RNA in situ) PMID:18069688
- Zmynd10 (Zinc finger MYND-type containing 10): (embryonic stage 15, RNA in situ) PMID:30774648; (embryonic stage 16, RNA in situ) PMID:30774648; 6 more

Further genes annotated to more specific terms (29):
- Atpalpha (Na pump alpha subunit)
- Calx (Na/Ca-exchange protein)
- Cep164 (centrosomal protein 164)
- Cep290 (Centrosomal protein 290kDa)
- Cep89 (Centrosomal protein 89kDa)
- ChAT (Choline acetyltransferase)
- Cirl (Calcium-independent receptor for alpha-latrotoxin)
- Eaat2 (Excitatory amino acid transporter 2)
- Fmr1 (Fragile X messenger ribonucleoprotein 1)
- fru (fruitless)
- Girdin (girdin)
- Gr28b (Gustatory receptor 28b)
- Ih (I[[h]] channel)
- Ir25a (Ionotropic receptor 25a)
- Klp68D (Kinesin-like protein at 68D)
- lov (jim lovell)
- ph-p (polyhomeotic proximal)
- Piezo (piezo)
- rho (rhomboid)
- salto (salto)
- shep (alan shepard)
- sosie (sosie)
- tous (testes of unusual size)
- Trpgamma (Transient receptor potential cation channel gamma)
- twy (twitchy)
- Ubr3 (Ubr3 ubiquitin ligase)
- Ugt36D1 (UDP-glycosyltransferase family 36 member D1)
- unc-4 (unc-4)
- yuri (yuri gagarin)

Structure: chordotonal neuron
Sensory neuron of a chordotonal organ. The tip of its dendrite is associated with a rod-like structure called a scolopale rod.
Identifier: FBbt:00005222
Synonyms: ch neuron; scolopidial neuron
Parent terms: is a sensory organ cell; is a mechanosensory neuron; is a PNS neuron; part of peripheral nervous system
Child terms with annotated genes: scolopidial dendrite (10); larval chordotonal neuron (19); adult chordotonal neuron (34)
